microRNA: miR-93
Species: Homo sapiens
Database: miRecords validated targets

Validated targets (3):
- CDKN1A (cyclin dependent kinase inhibitor 1A): PMID 18328430
- E2F1 (E2F transcription factor 1): PMID 18328430
- VEGFA (vascular endothelial growth factor A): PMID 18320040
